Organism: Homo sapiens
Source: ChEA3 tissue library, liver
Content: genes co-expressed with the factor in samples of this tissue

Co-expressed genes (300):
HOXA11, LBX1, HOXA10, RAX, ADAMTS18, AKAP12, MMRN1, OLIG2, BHLHE23, APLN, CCDC140, HOXA9, IRX4, LAMA4, PAX3, HOXD8, CRIM1, HSPD1P16, SNAPC1, R3HDM2P1, TXNDC5, ADGRG6, GLCE, HOXD11, PLOD2,
TINAGL1, FEZF1, EN2, RPS20P31, SLC32A1, HOXD3, EPB41L3, EPAS1, DNAH11, CH17-296N19.1, DCHS1, EGFL7, EDN1, ACVRL1, NEUROG2, CAV1, MMRN2, HOXA5, RP6-24A23.6, VWF, CNTNAP3, HMX3, IRS4, PNMA2, EPHA8,
HOXA6, MYCT1, RP1-258N20.3, NKX6-1, NKX3-2, LOX, AC138647.1, SP9, TBX1, INSM1, GALNT1, ELAPOR2, TMPOP1, EFEMP1, CRYBG3, MYOF, CEP55, PCDH10, GATA2, SERPINE1, KBTBD11-OT1, HOXA7, HOXD10, SLC7A11, FLT1,
OR51M1, OR2Z1, KLHL4, RGS5, DNAH8, RP11-331F4.4, CCNY, RP11-298A10.2, ODAD2, WFDC13, EMCN, NKX2-4, KSR2, ULBP1, PTX3, AC016717.1, CYP26C1, CTD-2132H18.3, RP11-460B17.1, TMEM158, KCNAB1, BMP6, PECAM1, FOXN1, SASH1,
RBM17P3, ECSCR, MECOM, TUBB6, ABCA3, CAVIN1, MUC12, RP11-460N11.2, EHD4, NYAP2, RPEP1, BMAL2, EBF2, TRPC4, ZNF355P, HOXD13, CNTNAP3B, CT476828.11, CT476828.22, NPTX1, CDH5, SNRK, CTNNAL1, VEGFC, PROCR,
AC114760.1, CTC-295J13.3, AF277315.19, RAB8B, RP1-99E18.2, CALCRL, BEGAIN, SPACDR, EIF1P4, NUDCD1, LRP8, MESTP3, SPMAP2, SMURF2, SERPINB2, SPINK5, SNX25, HYI, BACE2, MYO5A, PTPN14, PLXNA2, SMS, MCAM, OR51B4,
RIC1, ARHGEF28, CCDC92B, IQGAP1, RELL1, PFKP, SHE, SPOCK1, TRIO, FLNB, BMX, FAM43A, RP11-311H10.7, PLXNA4, SLC6A6, TBC1D12, SHISA8, MN1, CLPTM1L, HOXA10-HOXA9, TUBB4BP1, CEP170, AFAP1, TNPO1, CD59,
KIF26A, AHRR, TBC1D28, SLC9C2, FGD5, RP11-57K17.1, SLFN11, PASD1, CCN5, ALPI, GBX2, PRC1, KIF20A, SWAP70, FRMPD4, HNRNPA1P38, EEF1A1, TIE1, HOXB4, FTSJ1, EEF1A2, BCOR, CTD-2228K2.2, RP11-382A20.3, TRIP13,
FOLR1, MRPL35P1, HMX1, FHL2, BCR, RAI14, HTR1B, SPDL1, RP11-561N12.8, KCNJ18, OR51B8P, FAM107A, WSCD1, RP11-471M2.4, MYO1E, FOXC1, MYH9, AC234582.1, TEX36, KLHL35, THBS1, HCRTR1, VWFP1, MEGF6, RP11-301G23.1,
PREX2, ZDHHC13, SPINK13, NXN, NCR3LG1, KIF5B, OR2BH1P, PLEKHG4, BCAR1, AC009336.19, DESI2, WNT10B, POGLUT3, OSBPL10, METRNL, TEK, CHCHD4P4, GALNT15, LIMA1, DIAPH3, MFSD12, ARHGAP31, RP11-216N14.10, CSE1L, ARHGAP24,
SERPINB9, HOXC11, CTD-3057O21.1, RP11-561C5.7, WDFY1, RPS12P26, IGF2BP3, GJA8, PKN3, CTAGE6, POFUT4, SET, LHX4, LATS2, OR6C3, ARHGEF10, MICB, CD9, IGKV1OR-2, RP11-602M11.4, LRRC8C, GIPC3, RP11-472G23.3, MOV10L1, TLR4,
GLP2R, SRGN, SLC2A3P2, CTD-2356P16.6, RPL7P3, ZIC2, ARSJ, FKBP14, PPM1F, FEZ2, RANP1, ADAM20P2, RPL23AP78, AC090625.1, ATL3, DDHD2, ERAP2, HHIP, NRIP3, LRCH2, AC092664.1, VN2R10P, PHB1P15, MEST, AP005901.1

Transcription factor: UNCX (UNC homeobox)
